# Transmembrane protein: other

Organism: Caenorhabditis elegans
Source: WormCat

Genes (307):
abu-1, abu-10, abu-11, abu-2, abu-4, abu-5, abu-6, abu-7, abu-8, abu-9, AH9.6, amn-1, aph-1, apm-1, B0222.1, B0222.11, B0310.1, bam-2, bug-1, bus-19, bus-6, C01G10.6, C03B8.3, C05B5.4, C05E11.3,
C07A9.12, C08A9.3, C09B8.4, C11H1.7, C15H9.4, C26C6.9, C33G3.4, C35C5.10, C35D10.10, C36B7.6, C44C10.9, C46C11.3, C47D12.2, C50F2.7, C52B9.4, casy-1, cbn-1, cdc-50.B, cdf-1, cdf-2, cdr-6, cdr-7, chat-1, ckr-2, cni-1,
cnnm-3, cnnm-5, cof-2, crb-1, crb-3, cup-15, D1007.15, dex-1, dos-1, dpy-11, drag-1, dsl-2, efn-2, efn-3, efr-3, emr-1, emre-1, enu-3.1, erd-2.1, F09B9.5, F11A10.6, F11E6.6, F13C5.1, F21C10.4, F21F3.6,
F21F3.7, F23H12.5, F26F2.7, F28D9.4, F28H1.4, F32D1.3, F32D8.15, F35C11.4, F35D11.3, F36H9.2, F36H9.5, F38B6.6, F39F10.5, F43G9.13, F49C12.6, F49E12.12, F49H12.4, F53C3.6, F53F10.8, F54C9.7, F59F5.7, frpr-9, gem-4, gfrl-1, glit-1,
gnrr-4, gogo-1, gpaa-1, gpn-1, gur-3, H14A12.3, H20J04.6, hid-1, him-4, hot-5, hot-7, igcm-1, igcm-2, igeg-1, iglr-3, ilcr-1, jtr-1, K07F5.12, K10C3.4, K11C4.2, K11E4.6, K11H12.8, kal-1, kdin-1, lact-1,
lact-2, lact-3, lact-4, lact-5, lact-6, lact-7, lact-8, lact-9, lad-2, latd-1, let-805, letm-1, lhfp-4, lite-1, lmp-2, lnkn-1, lov-1, lron-5, M01F1.4, maco-1, marc-5, marc-6, mctp-1, mig-13, mig-21,
mks-3, mps-1, mps-2, mps-3, mps-4, mspn-1, mtd-1, mup-4, nemp-1, nmgp-1, nrf-6, nspa-2, nspa-5, odr-4, ola-1, olrn-1, ooc-3, otpl-1, otpl-2, otpl-3, otpl-4, otpl-5, otpl-6, otpl-7, otpl-8,
pes-8, pgap-3, pipp-4P, plx-1, plx-2, prmn-1, psr-1, R05D7.3, R07E5.7, R12C12.6, R144.11, R144.12, R144.6, R166.2, ram-5, rbc-1, rhr-2, rig-1, sax-7, scav-1, scav-4, scav-5, scav-6, scd-1, scl-11,
scl-12, scl-13, scl-15, scl-17, scl-2, scl-6, scm-1, sdn-1, sel-1, sel-12, set-28, sft-4, smim-14, spe-10, spe-12, spe-19, spe-29, spe-4, spp-6, sqst-3, sre-21, srv-9, sup-1, sur-7, T07A9.12,
T10B11.5, T10B11.6, T12A7.2, T19A6.4, T19C3.4, T19D12.6, T20B12.4, T23G7.2, T24H10.4, T25F10.3, tag-120, tag-123, tag-281, tag-321, ten-1, tmbi-4, tmc-2, tmed-1, tmed-10, tmed-12, tmed-13, tmed-3, tmed-4, tmem-107, tmem-120,
tmem-131, tmem-132, tmem-135, tmem-138, tmem-145, tmem-17, tmem-184, tmem-189, tmem-208, tmem-231, tmem-258, tmem-39, tol-1, tpra-1, trap-4, tsp-10, tsp-11, tsp-12, tsp-14, tsp-2, tsp-3, tsp-6, ttc-4, ttr-1, ttr-2,
ttr-3, ttr-8, unc-40, unc-59, unc-68, unc-84, vps-13D, W02D3.4, W03G11.2, W06A7.4, wrk-1, xbx-6, Y102A5C.36, Y106G6H.8, Y110A7A.9, Y116A8C.9, Y119C1B.3, Y38C1AA.1, Y41D4A.4, Y48G8AL.13, Y54F10AL.1, Y54G2A.77, Y57G11C.46, Y59C2A.2, Y71A12C.2,
Y74C10AL.2, Y87G2A.13, zeel-1, ZK1067.4, ZK185.4, ZK418.5, ZK858.6
